# prostate carcinoma

Organism: Homo sapiens
Source: Alliance of Genome Resources disease annotations
Evidence codes: IAGP association of genotype and phenotype; IDA direct assay; IEA electronic annotation; IEP expression pattern; IMP mutant phenotype

A prostate cancer that has material basis in abnormally proliferating cells derives from epithelial cells.

Associated genes (40):
- AKT2 (AKT serine/threonine kinase 2): implicated, IMP PMID:24838891
- ANGPT1 (angiopoietin 1): marker, IEP PMID:11326698
- ATF4 (activating transcription factor 4): implicated, IDA PMID:25680860
- AZGP1 (alpha-2-glycoprotein 1, zinc-binding): implicated, IDA PMID:11309332
- BAD (BCL2 associated agonist of cell death): marker, IEP PMID:11781193
- BAX (BCL2 associated X, apoptosis regulator): marker, IEP PMID:17454944
- BCL2L1 (BCL2 like 1): implicated, IMP PMID:17653717
- BCL2L14 (BCL2 like 14): marker, IEP PMID:14999772
- BMP2 (bone morphogenetic protein 2): marker, IEP PMID:16519147
- BMP4 (bone morphogenetic protein 4): marker, IEP PMID:16519147
- CASP6 (caspase 6): marker via orthology, IEA based on Casp6 (Rno)
- CDK13 (cyclin dependent kinase 13): implicated, IMP PMID:33390186
- CGA (glycoprotein hormones, alpha polypeptide): marker, IEP PMID:12180238
- CHI3L1 (chitinase 3 like 1): marker, IEP PMID:16372331
- CRKL (CRK like proto-oncogene, adaptor protein): marker, IEP PMID:16391854
- E2F5 (E2F transcription factor 5): implicated, IMP PMID:33390186
- EIF3H (eukaryotic translation initiation factor 3 subunit H): implicated, IAGP PMID:14997205
- GHRH (growth hormone releasing hormone): marker, IEP PMID:12364462
- HDAC2 (histone deacetylase 2): marker, IEP PMID:18212746
- HDAC3 (histone deacetylase 3): marker, IEP PMID:18212746
- HMBS (hydroxymethylbilane synthase): marker, IEP PMID:16211407
- IGF1R (insulin like growth factor 1 receptor): marker via orthology, IEA based on Igf1r (Rno)
- INHA (inhibin subunit alpha): implicated, IAGP PMID:11818495
- JUN (Jun proto-oncogene, AP-1 transcription factor subunit): marker, IEP PMID:16413376
- MET (MET proto-oncogene, receptor tyrosine kinase): marker, IEP PMID:7639332
- MGP (matrix Gla protein): marker, IEP PMID:1399132
- MKI67 (marker of proliferation Ki-67): implicated via orthology, IEA based on Mki67 (Rno)
- MMP7 (matrix metallopeptidase 7): implicated via orthology, IEA based on Mmp7 (Rno)
- NME1 (NME/NM23 nucleoside diphosphate kinase 1): marker, IEP PMID:8618340
- PDGFD (platelet derived growth factor D): marker, IEP PMID:21098708
- PLK1 (polo like kinase 1): marker, IEP PMID:15948124
- PRKCA (protein kinase C alpha): implicated, IMP PMID:9474241
- SARS1 (seryl-tRNA synthetase 1): marker, IEP PMID:26317032
- SKP2 (S-phase kinase associated protein 2): implicated, IMP PMID:12670908
- SPINT1 (serine peptidase inhibitor, Kunitz type 1): marker, IEP PMID:16492908
- SPP1 (secreted phosphoprotein 1): implicated, IDA PMID:16331611
- STAT3 (signal transducer and activator of transcription 3): implicated, IMP PMID:18210874; IDA PMID:11987152
- STAT6 (signal transducer and activator of transcription 6): implicated, IDA PMID:11912448
- TMBIM6 (transmembrane BAX inhibitor motif containing 6): marker, IEP PMID:12875974
- TP73 (tumor protein p73): marker, IEP PMID:16254107

Further genes annotated to more specific terms (70):
NUF2, PDGFRA, AKR1C3, CREB3L4, BRAF, MAPK1, FGF6, ESR1, MAP2K1, AURKA, CAMK2N1, AMACR, CCNE2, IGF1, NCOA2, MAP2K6, BTG2, CD9, AKT1, SMAD4, CLU, BIN1, ADIPOQ, PAM, PDGFA,
RAF1, MYC, MAP2K4, ST14, RELA, CDKN1B, NFKBIA, PRKCQ, ESR2, LRP1, CCNB1, TP63, ADIPOR1, AURKB, AKT3, PRSS8, APEX1, KDR, CSF1R, GRB2, FLT1, CARM1, SLC30A4, RXRA, LEF1,
HDAC1, PIK3CB, ILK, AR, ATM, STAT1, PHB1, FZD4, IKBKB, INSR, CHD1, MAP2K7, AREG, CYP19A1, GSTP1, TIMP4, FGF2, STAT5A, FGF8, PTGS2

Identifier: DOID:10286
Synonyms: carcinoma of prostate
Parent terms: is a prostate cancer; is a carcinoma
Child terms with annotated genes: castration-resistant prostate carcinoma (5); prostate adenocarcinoma (34); prostate carcinoma in situ (36)
